Organism: Gallus gallus
Source: Gene Ontology annotations
Aspect: molecular function
Evidence codes: IBA biological aspect of ancestor; IEA electronic annotation

Genes annotated directly (1):
- TSEN2 (tRNA splicing endonuclease subunit 2): enables, IEA; IBA

GO term: tRNA-intron lyase activity
Catalysis of the reaction: pretRNA = a 3'-half-tRNA molecule with a 5'-OH end + a 5'-half-tRNA molecule with a 2',3'-cyclic phosphate end + an intron with a 2',3'-cyclic phosphate and a 5'-hydroxyl terminus.
Identifier: GO:0000213
Synonyms: tRNA-intron endonuclease activity; tRNA-intron endoribonuclease activity
Parent terms: is a RNA endonuclease activity; is a tRNA-specific ribonuclease activity; is a phosphorus-oxygen lyase activity
